US9156852, 38
Homo sapiens, Probes & Drugs

Targets (5):
- BRAF (B-Raf proto-oncogene, serine/threonine kinase): biochemical pActivity 7.62
- DDR1 (discoidin domain receptor tyrosine kinase 1): biochemical pActivity 7.4
- CSF1R (colony stimulating factor 1 receptor): biochemical pActivity 7.24
- DDR2 (discoidin domain receptor tyrosine kinase 2): biochemical pActivity 7.03
- RAF1 (Raf-1 proto-oncogene, serine/threonine kinase): biochemical pActivity 8.3
